Organism: Pseudomonas aeruginosa PAO1
Source: Gene Ontology annotations
Aspect: biological process
Evidence codes: IEA electronic annotation

Genes annotated directly: involved in, IEA (4):
- parE (DNA topoisomerase IV subunit B)
- gyrB (DNA gyrase subunit B)
- gyrA (DNA gyrase subunit A)
- PA1527 (hypothetical protein)

Further genes annotated to more specific terms (5):
topA mfd pslN parC uvrB

GO term: chromosome organization
A process that is carried out at the cellular level that results in the assembly, arrangement of constituent parts, or disassembly of chromosomes, structures composed of a very long molecule of DNA and associated proteins that carries hereditary information. This term covers covalent modifications at the molecular level as well as spatial relationships among the major components of a chromosome.
Identifier: GO:0051276
Synonyms: chromosome organisation; DNA condensation
Parent terms: is a organelle organization
Child terms with annotated genes: nucleotide-excision repair, DNA damage recognition (2); sister chromatid cohesion (1); chromosome condensation (1); DNA conformation change (6)
